# dilated aorta bulb

Organism: Mus musculus
Source: Mouse Genome Informatics, Mammalian Phenotype annotations of single-gene genotypes

the luminal space of the aorta bulb is increased in volume or area, usually with an increase of contained fluid

Genes whose perturbation gives this phenotype (4):
- Efemp2 (epidermal growth factor-containing fibulin-like extracellular matrix protein 2): Efemp2<tm1.1Chu>/Efemp2<tm1.1Chu> PMID:26178373
- Tgfb2 (transforming growth factor, beta 2): Tgfb2<tm1Doe>/Tgfb2<+> PMID:22772368
- Tgfbr1 (transforming growth factor, beta receptor I): Tgfbr1<tm1.1Hcd>/Tgfbr1<+> PMID:24355923
- Tgfbr2 (transforming growth factor, beta receptor II): Tgfbr2<tm1.1Hcd>/Tgfbr2<+> PMID:24355923

Identifier: MP:0011575
Synonyms: aorta bulb dilation; aortic bulb dilation; aortic root dilation; dilated aortic bulb; dilated aortic root; dilated bulb of aorta
Parent terms: is a dilated ascending aorta; is a abnormal aorta bulb morphology
